# water transport pathway

Organism: Mus musculus
Source: Rat Genome Database Pathway Ontology annotations
Evidence codes: ISO sequence orthology; TAS traceable author statement

The pathways by which water flows into and out of the cell and into and out of sub-cellular compartments for multi-cellular organisms, mediated by members of the aquaporin family of water channels (WCP). The 13 members identified in mammals are grouped into three subfamilies: aquaporins, selective for water; aquaglyceroporins, permeable to both water and small molecules; superaquaporins, the sub-cellular aquaporins. WCPs belong to the superfamily of major intrinsic proteins (MIPs).

Genes annotated directly (9):
- Aqp6 (aquaporin 6): ISO PMID:19096774
- Aqp5 (aquaporin 5): ISO PMID:19096774
- Aqp2 (aquaporin 2): TAS PMID:19096774
- Aqp10-ps (aquaporin 10, pseudogene): ISO PMID:19096774
- Aqp7 (aquaporin 7): TAS PMID:19096774
- Aqp1 (aquaporin 1): TAS PMID:19096774
- Aqp9 (aquaporin 9): ISO PMID:19096774
- Aqp4 (aquaporin 4): TAS PMID:19096774
- Aqp3 (aquaporin 3): TAS PMID:19096774

Identifier: PW:0000419
Parent terms: is a transport pathway
